MRX6 (Saccharomyces cerevisiae): relations recorded in curated interaction databases

MRX6 interacts with CCR4 (BioGRID) [PMID 29158339]; IBA57 (IntAct/BioGRID) [PMID 18467557]; SOD2 (IntAct/BioGRID) [PMID 18467557]; SSA1 (IntAct) [PMID 19536198].